CACHD1 (Homo sapiens): relations recorded in curated interaction databases

CACHD1 interacts with ARF6 (BioGRID) [PMID 34079125]; BICRAL (IntAct/HPRD) [PMID 12421765]; BTRC (IntAct/BioGRID) [PMID 28514442, 33961781]; C11orf52 (BioGRID) [PMID 34079125]; C1orf54 (BioGRID) [PMID 33961781]; CANX (BioGRID) [PMID 35271311]; CAV1 (BioGRID) [PMID 34079125]; CCL3 (BioGRID) [PMID 33961781]; CTDSPL (IntAct/BioGRID) [PMID 27880917]; DEFA1 (BioGRID) [PMID 33961781]; DEFA1B (BioGRID) [PMID 33961781]; DIRAS3 (BioGRID) [PMID 34079125]; DYRK1A (IntAct) [PMID 35914814]; EGFR (BioGRID) [PMID 35384245]; EGLN3 (BioGRID) [PMID 26972000]; FAM131B (IntAct/BioGRID) [PMID 28514442, 33961781]; FBXO2 (BioGRID) [PMID 33961781]; FBXO6 (BioGRID) [PMID 22268729]; FBXW11 (BioGRID) [PMID 25332235, 25515538, 33961781]; GGH (BioGRID) [PMID 33961781]; GJA1 (BioGRID) [PMID 34079125]; GJD3 (BioGRID) [PMID 34079125]; HRAS (IntAct/BioGRID) [PMID 30194290]; IGF1R (BioGRID) [PMID 35384245]; KCNJ2 (IntAct) [PMID 32541000].
CACHD1 interacts with KRAS (IntAct/BioGRID) [PMID 30194290, 34079125]; LAMTOR1 (BioGRID) [PMID 34079125]; LMBR1L (BioGRID) [PMID 31073040]; LYN (BioGRID) [PMID 34079125]; MARCKS (BioGRID) [PMID 34079125]; NRAS (IntAct/BioGRID) [PMID 30194290]; OCLN (BioGRID) [PMID 34079125]; PEBP1 (HPRD) [PMID 12421765]; PLPPR2 (BioGRID) [PMID 33961781]; PON2 (BioGRID) [PMID 33961781]; RAB11A (BioGRID) [PMID 34079125]; RAB35 (BioGRID) [PMID 34079125]; RAB4A (BioGRID) [PMID 34079125]; RAB5A (BioGRID) [PMID 34079125]; RANBP10 (IntAct/HPRD) [PMID 12421765]; RHOB (BioGRID) [PMID 34079125]; RHOJ (BioGRID) [PMID 31871319]; RHOQ (BioGRID) [PMID 31871319]; SCGB1D1 (IntAct/BioGRID) [PMID 28514442]; SCGB2A2 (BioGRID) [PMID 33961781]; SLAMF1 (IntAct/BioGRID) [PMID 28514442]; ST8SIA4 (IntAct/BioGRID) [PMID 28514442, 33961781]; STX4 (BioGRID) [PMID 34079125]; STX7 (BioGRID) [PMID 34079125]; TGOLN2 (BioGRID) [PMID 35696571].
CACHD1 interacts with TMEM17 (IntAct/BioGRID) [PMID 26638075]; TMEM52B (IntAct/BioGRID) [PMID 28514442, 33961781]; TMEM74 (BioGRID) [PMID 33961781]; TMT1A (BioGRID) [PMID 34079125]; TRGV3 (BioGRID) [PMID 33961781]; TRIM67 (BioGRID) [PMID 36215168]; VIRMA (BioGRID) [PMID 29507755]; XAB2 (IntAct/HPRD) [PMID 12421765]; ZFPL1 (BioGRID) [PMID 34079125]; ZMIZ1 (IntAct/HPRD) [PMID 12421765]; ZNG1B (IntAct/BioGRID) [PMID 28514442].